HMX1
Mus musculus, Enrichr library JASPAR PWM Mouse 2025

Set type: genes with a predicted binding motif of a transcription factor near the promoter
Resource: https://jaspar.elixir.no/

Genes (1895):
Smim45 Alyref Spef2 Spag16 Dhrs3 Nhlh2 Rtca Chic1 PRR23B Wbp1l Anks4b FPGT-TNNI3K Oas1b Arpc5 Frk DEFB107A H2ac4 Rnft2 Fcer2a Tbx22 Slc25a30 Or5m9 Pla2g12a Klf8 Fgf10
OR5P2 Smim18 Epc1 Tpgs1 Or6k3 Zfp750 Cela2a Bbox1 ZNF317 Terf2 Cpa1 Pcdhb3 Themis H2bc4 Itm2a Ccndbp1 Scgb3a2 Gpr143 Psma2 REG1A A1cf Ifi44 OR7G2 Faxc Acyp2
RBMY1D Sap18 Poc5 TNFRSF10D Rps27a Yipf4 Phgdh Adhfe1 Or8k1 Acsm3 KHDC1L Ganc Ppm1n Snx19 Rmdn2 Aifm3 Dux Dhrs7c Oosp1 Rere Or5al1 HBE1 Ppp1r3a Alkal1 Hdac9
Acox3 Catsperb P2ry14 Krtap24-1 Or13a1 Mep1b Mre11a Gmnc Cpt1a Samd9l Lhfpl7 Pzp2 Swsap1 Hdhd5 Slc6a2 Chrm2 Kcnh1 Pbk Timm17a Or4k2 Faxdc2 Actl10 Scpep1 Ifna7 Acad10
OR5L1 Ttll1 Fnbp4 SERPINA1 Top2a Tmx2 Mdc1 Oplah Cpvl Tmem35b Desi2 Pigg Sec62 Coxfa4 Defa6 Hsd17b4 Jsrp1 Zfp212 OR5F1 Or2h1 Macc1 Ano2 Agk Or6k2 Or2l13
Tbc1d15 Adck1 Uqcrb Mageb5 Plscr1 Zfp82 Lgals3 Pfn4 Cmtr2 Fgf13 Exosc9 Aurkaip1 Mrps6 Ankrd61 Rhog Xpo6 Paqr8 Hdac2 Armcx1 Tenm4 Or8d2 Cd320 Foxn3 Dnah8 Zbbx
Sirpb1a Cycs Uqcrc2 Or6c6 Il1rapl1 Cylc1 Fibp Pcdha8 Zfp69 Serpinb6a Ndufaf5 Lrrc19 Sh2d1b1 Atg4a Cimip1 Nsa2 Rpl36al Tlr4 Abcb5 Hikeshi Calhm4 Fbxw20 Or10x1 OR2AK2 Dmap1
OR8H3 Cetn3 C4a Plpp3 Tmprss4 Tas1r2 Luzp2 Cfap58 Or6c3 Ankle1 Cd19 Pth2r Or5d3 Krtap11-1 OR5B2 Rftn2 Mier1 SLC22A9 Pced1b Gnat1 Nfxl1 Slc25a38 Ripk2 Pcdhga5 Gpr22
CLDN34 Nfkbiz Gpr157 Nrk Rnd2 Mmp13 Uchl3 Hs3st1 OR5T2 OR2A1 Ermard Ccdc172 Slc12a6 Serpinb9 Apol6 Kynu Ctrb1 Flg2 Zc3h13 Cwc25 Polr1a Pcdha4 Fpr2 Tsc22d2 Or5m11
Ascl3 Ephx4 Smndc1 Snapc2 Selenoi Spata31g1 H3-4 Ing3 Xrcc5 Or6b1 Sap30bp Eno4 Tgm7 Rnf128 Trim5 Thoc1 Tamm41 Cenpw Ddx3y Syt3 Fmo4 Cfhr1 Irgm1 Rbm22 Nrn1
SLFN12L Chl1 Slc11a2 Antxr1 Lrrd1 Ddit3 Adamdec1 Rxfp2 Exosc4 Gpatch3 Npb Spring1 Or1n1 Nuf2 MIURF Glipr1l1 Or2a14 Psma4 CHD9NB REG1B Ptx3 Ythdc2 Trim43b Ndufa2 Rab36
Sumf1 Pcdhga11 Gpm6b Pcdhb5 Gramd1c Mageb6-ps Vps45 Or6c76 Tnfsf15 Spata13 Ttc27 Eif4a3 Or4c11 Rlbp1 Ddx60 Igsf1 Gp6 Dph6 Fanci Ciita Il17d Kbtbd11 Ddi2 OR52E6 Pcdhb12
Klhdc1 Hemk2 Plin1 Hesx1 Fam110d Castor2 Tsacc Apbb1ip Ndn Ccdc59 Meig1 Rab18 Lrrtm4 OR4X1 Cep128 Fndc7 Igip Ubap1 METTL2B Chchd3 Chga Uso1 Nudt1 Or5b3 Clpx
Garin1a Gjb1 Gzmk Gjd4 FAM47E-STBD1 Cd53 Atg4b Cstf2t Zc3h7b Hdgf Mrgprx1 Rnf43 Pcdhgb1 Trim16 Npr2 Zswim8 Sqor Galk2 Ifne Arl2bp KRTAP13-3 Csta1 Taf1c KRTAP4-12 Txndc12
Dmtf1 Angptl7 Or6c1 Gzmb Tysnd1 Fam43a DEFB136 Tmem70 Spink13 ZNF34 Manf Vps25 KRTAP10-11 Tut7 Pde5a ZNF561 Slc38a1 Lrrc10 Asap3 Sytl5 Arhgap30 Ugt1a6a Lrrk1 Or10g3 TAAR8
Unk Gpr87 Olfm4 Mtpap Stat2 Ippk Sec23ip Socs6 Klk1 Msantd5 Daw1 Runx2 Tpst1 Svil Itm2c Pmch Vps41 Pfkm Cxcl3 Or8b12 Ppt1 Rpl27a Neu4 Cdh9 Adcy8
Ptrh2 OR56B4 Polr3d Drc8 Or2y1 Apobec4 Immp2l Zc3h14 Gal3st3 Ndufb1 Slc35b2 Sema3e Or11h7 Bpnt1 Morf4l2 NUTM2F Parp16 Tafa1 Cxcl5 Mphosph8 Pcdhb4 Ceacam18 Sec61g Cdcp2 Igfn1
Chia1 Ezr Tgm4 Tyw2 Or4c15 Nup35 S100a2 Tulp3 Nwd2 Rigi Or8b8 Bbs1 Nfia HLA-DOB Prss37 Oxsm Rbm44 Fancc Arap2 Lama2 Anxa10 Ppp1ca Ifi44l Cyp11a1 Mettl25
Or6n2 F8 Mycbp Smco1 Usp11 Ifrd2 TMSB4Y KRTAP4-5 Prps1l1 Cct3 Tnrc6b Cdk14 Ugt3a2 ZNF420 Or2t35 Gramd2a Eef2k Wfdc8 Agtr1a Ccdc198 SPINK9 Or10g9 Dpy30 Brms1l Kif3c
Slc24a1 Alpk3 Cnot11 Or4n5 Pcdha5 Kcnh8 KRTAP13-2 Ncr1 Nphs2 Gls2 Fam149b Pigk Psma5 Arhgef7 Dctn2 Or4k15 ZNF334 Atp11c Tdo2 Nif3l1 Scn3a Nubp2 Phyhipl Trp53rkb ZNF213
Nr1i3 Casp1 Insig2 Ctf1 Btn1a1 Gcnt3 Tas2r142-ps5 Arfip1 Krtdap FAM9B Trat1 Dhdh Echdc3 Or10w1 Ctdsp1 B4galt3 SPATA31A1 Dtymk Atosa Hc Fgf7 SLCO1A2 E2f2 Ift81 Adamts16
Kdm4c Dmd Fam234b Ccnb2 Ankrd31 Hnrnph2 Mogat1 Epdr1 Mlkl Cmtr1 Cep44 Fam111a Mageb18 Tyrp1 Mrpl9 Pgap1 Resf1 Syp Ankrd40 Wdr72 Tm4sf19 Vps4a Helb Odad4 Or4p4
Bop1 Csrp2 Tnrc6a Tmt1a Ppy Ubr3 Crisp1 Gpx2 Hao1 A1bg B3gnt5 Pex19 Pi4k2b Colec10 Cs Cpne2 Ece2 Fam50b Or5m3 Agap3 Plppr5 Alg8 A3galt2 Galnt5 Penk
Mrpl13 Nckap5 Satb2 OR5P3 Errfi1 Akr1b10 Mcts1 Gjd2 Epgn Abhd4 Hsd17b7 Sult6b1 Mpz Ctbs Aqp4 Mppe1 Or6x1 Elac2 Rbm25 Pcdhga4 Jagn1 Lrp12 Zfp692 Gpr141 Snapc5
Gjb2 Cyfip1 Ehbp1 Acot1 Fam171b Angptl1 Lum Ppp1cb OR2AJ1 Nek4 Slc17a5 Exosc1 Or6b3 Art4 Oxnad1 Srl Haus3 Uqcrc1 OR14A2 Pls1 Adgrg4 Sfswap Cited4 Pclo ZNF597
Tnmd Spag6 Gpld1 Lgalsl Faim Cldn16 Foxl1 Pcdha2 TAS2R14 Ccdc78 Dspp Pcsk1n Tada2a Selenot Clec4n Fbxo47 Rplp1 Fbxl5 LILRB5 Chgb Tigd4 Ppp1r3g Gsr Mdfic2 Cfap44
Med28 Lman1 Psmc3ip TRIM6-TRIM34 Sox6 Mknk2 Cxadr Scn2a Ticrr Prl Supt3 Ero1b Eif2d Ikbkg Dntt Mmp27 Or1d2 Or4c12 SPIN2B Asdurf Iqcj Slc9a4 Htr2c Ccl22 Steap4
Smim40 Spata9 Map2k7 Pld3 Susd6 Zfp865 Baat Prkab1 Serpini2 Ndufaf8 Fscb Rnf19a Ktn1 Jmjd1c Tmeff2 Mfsd12 Rab38 Adam28 Cndp1 Ms4a8a DEFB135 Musk Golga4 Fam53a Or52b6
Smim12 Lnx1 Cntn5 Cyld Ush2a OR4A16 DYNLT2 Drc11l Dmac2 S1pr2 Inhba Cdc20b Ugt2a1 Slc37a4 Fbxo8 Hmg20a Opn5 St7l Fancl OR7E24 Klhl24 Slc26a8 Cxxc4 Cracd Siah3
Or2k2 Tmem213 Cd300lg Rmp64 Or4k1 Or4a47 Mrpl35 Gnrh1 Tspan6 Hnf1a Dcakd Aoc1 Acaca Septin11 Gcnt1 Wfdc11 OR4C16 Tent5d Styx Or4c3 Cylc2 Man2c1 Map6d1 Miox Med27
Nrde2 Eci2 Tnfaip6 Cntnap2 Rora Phex Wdr74 Srms Septin6 Cubn Ear3 Mfsd11 Adgrl4 Capn13 Ppp1r3c Lyve1 Ttc4 Tmx1 Atraid Phax Fundc2 Or6c2 Mbip Cbr4 Hjurp
Fshr Btbd6 Serpina6 Dppa4 Or52e2 Slc6a20b Pcdha9 Wdr6 Hoxb4 Ifi211 Pigc Muc20 PPP1R2B OR51C1 Parpbp Lrrc8b Hspa12a Kdelr2 Pate4 Scpppq1 CLEC4C Cerkl Camk1g Mtdh Csmd3
Mageb16 Bglap FAM236B Cort Rhbdd1 KRTAP4-3 Or52n4 Zdhhc16 Ppig Mmgt1 Wdr36 Fam171a2 Rplp2 Capza1 OR7G1 FAM90A19 OR8K5 Atp11b Usp21 Ndc1 GYPE Ankrd22 Aldh1a1 Otol1 Glipr1l2
DEFB110 Usp7 Cngb3 ZNF780A CST9L Plk4 Pkig Cpap Btg4 St8sia3 Casp12 Or52k2 Or10s1 Dkk4 Apobec2 Rnf168 Dhx8 Cep43 Prr18 Orm2 Tbc1d14 Zmym5 Kera Pdpr Asz1
Smox Hmox2 Fat1 Ddx56 C1qtnf1 Agtr2 Ecd Fbxo34 Ucma Bmp2k Tas2r146-ps1 Ctsk H2al3 Wdr17 Magea10 Kmo KIF4A Zkscan4 Soat1 Clcnka Qtrt2 Xrcc6 Spag5 Hsd17b3 Myrfl
Drd3 ZNF483 Or9i1 Steep1 Mtcl3 Tmem225 Calhm5 Or6c70 Nup160 Dync1i2 Kbtbd7 OR7A17 Wdr7 Grm5 Rbm41 Pmel Cavin4 Klhl8 Or10g6 Nans Med12 Necap1 Phf6 Naprt Psmb4
Tkfc Snapc1 Adar Fam228b Zfp146 Ogt Tbpl2 Dcaf17 OR14C36 Il23r Arhgap12 Bltp3a Tmem62 H4C15 Crisp3 Lipm F9 Nutf2 SLCO1B1 Tnfsf4 ZNF397 Shcbp1 Gp2 Lmf1 DEFB116
ISOC2 ZNF845 Gsdmc Or8u3 Dpt Golga3 Samsn1 OR4X2 Zfp775 Txnl1 Bpifc Il2 Stk31 Mettl21c Cnga1 ZNF519 Nsdhl Mgst3 Tmem212 Tprg1 Ahsp Prnp Gpr18 Ldlr Pin4
Pot1a CES2 CNTNAP3C Cela3a Mrps33 Ercc5 Or6k6 Or51i1 Mlh3 TAS2R10 Mfn1 Pdia6 Or52h1 Rdh16 Gmeb2 Ube2q2 Ubap1l Mtfmt Ccdc62 Zfp647 Thsd7a Slc12a5 Dcph1 OR5H15 Lamb3
Atg4c Aasdhppt Twist2 Cdc14a PRAMEF7 Fbxo46 Hsd3b1 Mapkap1 Sptlc3 Clec10a Scn10a Prss2 Gpr52 Tbc1d22a Prpf40b Slc26a3 Slc43a1 Naa20 GTF2H2C Or9q1 Deptor Etnppl Serpina9 Retsat Ugt2a2
Edrf1 Itga10 Dad1 Srsf4 Lyg2 Strc Or51a7 Shld3 RNF113A Mad1l1 Sulf1 Cdh6 Otud6b Ola1 Parvg Ddit4l Mfap1a Tmem207 Evx2 Mrpl50 Cst3 Tmprss11f Saysd1 Shcbp1l Sigmar1
Cldn10 Spata7 Pcdhac2 Klk13 Ccnc Thoc2 C1ra Cdc25c Fbxo4 Vxn RSPH3 Polk Txndc11 Kctd18 Hdgfl2 Slc10a2 Hax1 OR8G3 Srpk2 L3mbtl1 ZNF558 Dcx Cwf19l2 Or56b2 Rrh
DEFB103B Hoxb6 Lrrc9 Ano3 Zbtb33 OR5M1 M1ap Adgrf4 Gtf2h3 Dock4 CYP4F12 Mstn Nom1 DEFB4B Fezf2 MAGEC3 ZNF429 Slc4a5 Fyttd1 Pml Vpreb1a Cks2 Msr1 Mmp25 Gnat3
Sipa1l3 Rimkla Gatb Mpeg1 Irf5 Impg1 Vldlr Or8d1 Kidins220 Mrpl4 Clhc1 Ell3 Or52a5 Tac2 ZNF274 Tefm Eps8 Slc22a14 Mindy1 Oosp2 Vegfd Or10a3 A2m Slc35h1 Elf4
Tnrc6c Ntn1 Mapre2 Snd1 Agtpbp1 Lbx2 Knstrn Slc7a3 Ppm1g S100z Pon3 Eya1 Tomm70a Rpl28 Fam177a Spop Taf2 Hcfc1r1 Htr3b Strit1 E2f4 Tubb4a DNAH7 Epha7 Ppif
Shoc1 Alkal2 CYP4F8 Crtc1 Mtrr Tepsin Ankle2 Abtb3 Mlf1 Pkn1 Rlig1 Cask Kcnmb3 Ypel1 LOC107987479 Arhgap36 Bmpr2 OR4C45 Borcs5 Nmt1 Mdm4 Aqp6 Cabyr Cdh12 Wdr47
Larp7 Nme7 Selenbp1 Sun3 Plg Blzf1 Polr2f Cdc42se1 SSX4B Gfral Ska1 Xbp1 Kpna2 Rwdd3 Nalcn Or4b1 Plaa Dpp6 Ankub1 SLC60A2 Upf3b Itga6 Fshb Lrrc52 Esf1
Or8k3 Mrps35 Tspyl4 Ndufa3 Or8b3 Pcdhb6 Zfp329 LY6S Rpp14 Tmem192 Or4l1 Prss58 Agbl4 Usp9y Mocs1 Chodl Myo1e Bcl6 KRTAP5-11 Apol7a Spam1 Ntaq1 Clint1 Cpsf6 Liph
Tbc1d19 Hgd Agxt Selenop Sult1e1 Cert1 Smyd4 Stoml3 Wfdc2 Or4k5 Inf2 Zfp536 Bank1 Kcnj13 Atg10 Opn1sw Gpr183 Ell2 CCL21 Adam20 Dipk1c Arhgap9 Abca8b Aicda ZNF233
Hoxd8 Or4f17 Or10q1 Sycp2 Rgs18 Tubb4b Mtfr2 Padi4 Or2a12 Sgpp2 Or8i2 Plpp1 Pik3c2g Sco2 Dennd4a Vwf Tenm2 Elmod3 Gmps TAS2R13 TP63 Cd28 OR4C46 Pcdhga10 DYNLT1
Dsg1a Spats2l Or51f1 Cox6b1 Pcdh20 Mtfr1 Srp54a Gcfc2 Slco1c1 Cog7 Ap3b2 Hnmt Klk12 Sh3bgrl Bud13 Pcdha3 Ermap Gimd1 Nsfl1c Uprt H2ap Rhbdf2 Rbpms2 Pick1 Cops8
Plekha8 Olr1 Pdgfra Ccdc201 Myh8 Ap4s1 Tomm22 Stk25 Asb12 Ssu72 Cuedc2 ST20-MTHFS Mrps2 Or13c3 Tfrc Arhgap29 OR5AC2 Drc7 Id2 Trim29 Iqcm Potefam1 Hmgxb4 OR5K4 Vsnl1
Pole2 Bhmt Astl Fchsd2 Ifnb1 Phf11 Shkbp1 OR2T5 Slc9b2 Ocrl Tmem74 Rmnd1 Slc48a1 Tmub2 Cd79a Rreb1 Or8a1 OPN1MW3 Ppp3r2 Ints2 Ano1 OR2A2 CYP3A5 Pdrg1 Polr1f
Eif2b1 Dcaf7 Pou3f3 Cenpc1 Dclk2 P2ry13 Exog Nlrp9b Slc25a5 Slc35a2 TCP10L Tmem126a Trim31 Cav3 Arhgap28 Gpx6 Mtx2 Or1s2 Or52n2 Atoh7 Rdx As3mt Asb14 Rbmx2 Or11h4
Mc2r ERVFRD-1 Aldh7a1 Sp8 KIAA1143 Otx2 Pdzd11 Ufc1 Mrpl32 Tmem182 Guca1b Tmem63c Mmp12 Ankrd6 Pus7 ZNF395 Lipf Tmem45a Trpm8 Or10d3 Nucks1 Mrnip Dffa SERPINB1 Lpar4
Ttr Zfp277 TGIF2LY Slc17a3 Rbm11 Msrb2 Inhca Pp2d1 VN1R5 Htd2 Nlrp4e OR7D4 OR8U1 MBD3L5 Ppp1r12a Gdpd4 Sdhaf4 Tmco2 Or4e1 FCGR1A LPA Popdc1 Nlrp14 Shld2 Lrrtm3
Mybbp1a Or5k3 Mvd Zcchc13 Cd300lf Zscan22 Pcdhga8 Fbf1 Abcf3 Cetn2 Ip6k1 Mplkip Tgif2 Slitrk1 Krt28 Cox17 Cryl1 Or4d10 Sft2d3 Fbn1 Sppl2a Serpina7 Tmem167 Kif2a Tmbim1
Tmc1 Tmem218 Actrt1 Erich5 Tlr8 Bmx Or10a2 Mta2 Xpot Sox5 Rpl29 Stk24 Map3k8 Bcl11b Rsbn1 Tex47 Pfkfb2 Nherf4 Maob Bmp5 Spink5 Shisa3 Aga Ibsp Kif15
Clec16a Zkscan5 Sycp3 Poglut2 Colec12 Polr2m Rsu1 Hebp1 Pacsin3 Axdnd1 Gipc1 Vwa5a Afap1 Derl1 Cpa5 Ccdc174 Plppr2 C1s1 Tfeb Actr10 Amigo2 St6gal2 C1qtnf7 Pcdhga7 Kitl
Plin4 OR2J2 Cdc5l Clec2d ZNF724 Jpt2 Dock8 Snrpd2 Bcl2a1a Taf8 Nek9 Or2w3 Il5ra Aspg Phf5a Cby2 Sycp1 Klrb1 Efcab14 Cnga2 Cxcr1 Or5an1 Trappc13 Fzd2 Cdkal1
Dusp28 Or5b12 Tm4sf4 Rhag Dnah5 Ang Eml4 Ankrd44 Shroom3 Catspere1 Ces1g Spata32 Cd4 Clec12b Thg1l Rbmxl1 Or1b1 Ndufa12 D2hgdh Tbc1d7 Ugt2a3 Sh3d19 Smim34 Fgl1 Ctxn2
Asb11 Lmbrd1 Nanos1 Marcol Ocm Mindy4 Nuak2 Or56a4 Sult2a1 H3Y2 L3mbtl4 C4bp Or1q1 Prrc1 Mettl17 Akain1 Ido2 Washc4 Emc2 SLCO6A1 Akr1b1 Polr3f Mrtfb Sema3a Tppp2
Ccdc106 Klb Prss57 Pcdhgb5 Dtd1 Poln Pno1 Tsc1 Lrtm3 Lsm10 Timm8a1 Klrk1 Tsr2 Pkd2l2 Pkhd1l1 Kifc3 Ccl27a Spink7 Rfxank Agmo Sft2d1 Glyat Chrna5 Cdh19 Kars1
Cwc22 Col4a5 Rnf141 Sdha Or2ag2 Zfp207 Slitrk6 Il10 Pyroxd1 Serpinb13 Gucy2c Mrpl41 Tmprss11e Map1lc3a CCL23 Cep135 Enpp3 Rb1cc1 Pdhx Pgcka1 Nox4 Sdr9c7 Trmu Cdh20 Scg2
Adam7 Eif1ax Sema4f Tmem106b Or6f1 Kcnab1 C1ql2 Or2d3 Cdadc1 Noxred1 Gfm2 Nat10 Ubp1 Elp2 Dsg3 OR4F29 Zcchc7 Tmprss7 Nedd9 Magix Cdk16 OR9H1 Shisa5 Tet3 OR2T7
Pter Nipsnap3a Hipk4 Skida1 Hnrnpm Fbxo7 Cul2 Havcr1 Ddx18 Mid1ip1 Slc25a17 Pias2 Cnot10 Nbdy Smpdl3a Carmil3 Sorbs2 Zbtb12 Spice1 Ccdc186 Lrif1 Cdkn3 Smco2 Tmprss15 Cox7b2
Medag Or9g4 Stx19 Or5i1 Gbp2 Psma8 Pou2f2 Mzb1 Or10c1 Ndufb7 Nat8 Fyn Ifit3 P2ry1 Crim1 Nr6a1 Pcdhb1 Fmr1nb C2cd5 Has2 Tmem69 Cyp4v3 Folr2 Klrc1 Fcer1a
OR2AP1 Vstm2a Or51b4 Gabrg2 H2ab2 Or9k2 Dbf4 CYP2A7 Sirt1 Slc13a1 Ncapg Alas2 Zfp414 Slc35f6 Add3 Or5c1 Itih5 Ppip5k1 Cops3 Malsu1 Mrps21 Naa35 Ldb2 Tjap1 Exd2
Bbs9 Ccr1 Epha3 Amot Tesmin Or2w1 Or5as1 Tmem232 Serbp1 Or5d18 Raet1e Prrg4 Cops2 Gpa33 Krtap3-3 Lbx1 Mindy4b-ps Ermn Lsmem1 Enthd1 Plcxd3 Lgals4 Tcaim OR5T3 Or6s1
Drgx Bphl Zfhx4 Pdhb Or10ad1 Mospd2 Cdc25a Frmpd4 Borcs8 Or52r1 Mef2c Fkbp5 Nup37 Vwc2l Tnn Slc7a9 Eppin Vamp4 Snx11 Ugcg Mnd1 Ndp SERPINA3 Dppa3 Pcdhga1
CYP4F2 Stimate Adh7 Zfp239 Rnase4 Hnrnpc Or3a1 Fam237b B4galt7 Ankrd40cl Trappc3l Agr2 Ovgp1 Pnkd Ubl4a Grb14 Rps6ka5 Kifbp Il1rl1 Rfc2 Mpg Phtf1 Tgfb1 Fubp3 Arhgap23
OR5K2 Ugt1a7c Plcd4 Map3k4 Prpf6 Kif4-ps Helt Bnip3 Sh3gl2 Ash2l Spink1 TCL1B Ms4a5 Ikzf2 Ap5m1 Fmo1 Recql5 Mug2 Cd163 B3galt2 Abcc12 Eme1 Mro Cpsf7 Ly6g5b
Xcr1 Arsj Ercc3 Hook2 Nmd3 Iho1 Ankrd35 Gemin8 Hormad2 Abl1 Ddo Lpar6 Dmac1 Cd200r1 Atp6v1c1 SPATA31F1 OR8G5 Ccdc17 Fdcsp Lpin2 OR10AG1 Nus1 Plxna2 SERPINB3 Psmd9
Prss50 H2bc13 Ptp4a1 Knl1 Cops6 Atp13a3 Hoxd11 Ankrd37 Wdr77 Ripply2 Pcm1 Spint4 Spata31h1 Or11g2 Srfbp1 Crip3 MS4A6A Neurod1 Ddb1 Mrpl11 Tfec Prepl Larp4 Erc2 Rnf17
Atad1 Gcg OR5W2 Slc24a4 Aox1 Mc3r Stx8 Acsm1 Gata1 Slc38a11 Lipt2 Or2v2 Galm Sh3rf1 Scart1 Ebf2 Mastl Cd80 Exoc6 Ifit1bl2 Aadacl4 Med19 Gltpd2 Ipmk Cbll1
Or56a3 VN1R4 Dym Trpc6 UTP14C Tmem260 Mterf4 Ormdl2 Ccdc32 Slc34a2 Morc3 Cspg5 Exoc1 Capzb Tshb Thada PNMA6F Mycbp2 Myo5b Aldh4a1
